UDP-galactose:glucosylceramide beta-1,4-galactosyltransferase activity
Macaca mulatta, Gene Ontology annotations

Catalysis of the reaction: a beta-D-glucosyl-(1<->1')-N-acylsphing-4-enine + UDP-alpha-D-galactose = a beta-D-Gal-(1->4)-beta-D-Glc-(1<->1)-Cer(d18:1(4E)) + H+ + UDP.

Identifier: GO:0008489
Synonyms: LacCer synthase activity; lactosylceramide synthase activity; UDP-galactose glucosylceramide beta-1,4-galactosyltransferase activity
Parent terms: is a UDP-galactosyltransferase activity
Aspect: molecular function
Evidence codes: IBA biological aspect of ancestor; IEA electronic annotation

Genes annotated directly (2):
- B4GALT5 (beta-1,4-galactosyltransferase 5): enables, IBA; IEA
- B4GALT6 (beta-1,4-galactosyltransferase 6): enables, IEA; IBA
